# deacylase activity

Organism: Xenopus laevis
Source: Gene Ontology annotations
Aspect: molecular function
Evidence codes: ISS sequence or structural similarity

Catalysis of the reaction: R-CO-X + H2O = R-COOH + HX, hydrolysis of an acyl group or groups from a substrate molecule.

Genes annotated directly (1):
- pgap1.L (post-GPI attachment to proteins 1 L homeolog): enables, ISS

Further genes annotated to more specific terms (49):
aarsd1.L, acot12.L, acot13.S, acot7.L, acot8.S, amdhd2.L, desi1.L, desi2.L, dtd1.L, dtd2.L, hdac1.L, hdac1.S, hdac2.L, hdac2.S, hdac3.S, hdac4.L, hdac4.S, hdac5.L, hdac5.S, hdac6.L, hdac7.L, hdac7.S, hdac8.L, hdac9.L, hdac9.S,
hibch.L, iars1.L, iars1.S, iars2.L, lars1.L, lars2.L, macrod2.S, ndst1.L, ndst1.S, ndst2.L, ndst4.S, pigl.L, ppt2.L, ppt2l.L, sirt1.L, sirt1.S, sirt4.L, sirt5.L, sirt5.S, sirt6.L, sirt6.S, sirt7.L, vars1.S, vars2.L

Identifier: GO:0160215
Parent terms: is a catalytic activity
Child terms with annotated genes: aminoacyl-tRNA deacylase activity (10); acyl-CoA hydrolase activity (9); deacetylase activity (27); NAD-dependent protein lysine deacylase activity (8); protein lysine delactylase activity (1)
